Organism: Drosophila melanogaster
Source: FlyBase phenotype annotations (phenotypic class, or the anatomical structure affected)

Genes whose perturbation gives this phenotype (1):
- Poxn (Pox neuro): Poxn<70> PMID:11277402

Phenotype: metathoracic les3 neuron
Sensory neuron innervating the metathoracic lateral Kolbchen of the embryo/larva (Dambly-Chaudiere and Ghysen, 1986).
Identifier: FBbt:00002152
Parent terms: is a metathoracic neuron; is a les3 neuron; is a metathoracic anterior fascicle neuron
